GO term: positive regulation of mitochondrial fission
Species: Xenopus laevis
Database: Gene Ontology annotations
Description: Any process that increases the rate, frequency or extent of mitochondrial fission. Mitochondrial fission is the division of a mitochondrion within a cell to form two or more separate mitochondrial compartments.
Identifier: GO:0090141
Synonyms: positive regulation of mitochondrial division
Parent terms: is a positive regulation of organelle organization; is a positive regulation of developmental process; is a regulation of mitochondrial fission
Regulates: positively regulates mitochondrial fission
Aspect: biological process
Evidence codes: IEA electronic annotation; ISS sequence or structural similarity

Genes annotated directly (4):
- mief2.S (mitochondrial elongation factor 2 S homeolog): acts upstream of or within, ISS
- mff.S (mitochondrial fission factor S homeolog): acts upstream of or within, IEA
- ralbp1.S (ralA binding protein 1 S homeolog): acts upstream of or within, ISS
- mff.L (mitochondrial fission factor L homeolog): acts upstream of or within, IEA
